craniotubular dysplasia Ikegawa type
Homo sapiens, Rat Genome Database disease ontology annotations

A craniodiaphyseal dysplasia characterized by childhood-onset short stature in association with macrocephaly, dolichocephaly, or prominent forehead that has material basis in homozygous or compound heterozygous mutation in the TMEM53 gene on chromosome 1p34.1.

Identifier: DOID:0112340
Synonyms: CTDI; TMEM53-RELATED CRANIOTUBULAR DYSPLASIA
Parent terms: is a autosomal recessive disease; is a craniodiaphyseal dysplasia
Evidence codes: IAGP association of genotype and phenotype; ISS sequence or structural similarity

Genes annotated directly (1):
- TMEM53 (transmembrane protein 53): IAGP from OMIM; IAGP from ClinVar PMID:25741868; ISS from MouseDO
